Set: Right ankle spacing width 4119 raw
Species: Homo sapiens
Database: Enrichr library UK Biobank GWAS v1
Set type: genes mapped to variants associated with a trait
Resource: https://www.ukbiobank.ac.uk/tag/gwas/

Genes (202):
PKD2L1, CABLES1, ANKDD1B, SSPN, GHR, ITGA1, HOXB3, CFAP418, LINC01550, GNA12, CLXN, USP36, VEGFA, DUSP10, OR5C1, FOSL1, RPS10, IGF2BP2, GPC5, NUDT6, HLA-DQA2, PTCH1, FTO, ATAD1, SEC16B,
H2AC8, DLEU7, EYA2, CYP19A1, SIRAL2, TLCD3B, HIBADH, DIPK1B, ITM2A, COL11A1, PXMP4, SERPINA1, L3MBTL3, BCL11A, PHF19, NT5E, LSP1, P2RY10, LTBP1, ABCC2, BMP5, FOXF1, CCND2, STAU2, FGF16,
DELEC1, MSRB3, GNPTAB, PAPPA2, DIRC3, PCSK5, ZFAT, NYAP2, ANGPTL7, NFATC1, ASIP, TRIM73, IGF1R, RBPJ, BAG6, KCNK2, SLC14A2, DDX27, NCOA6, SENP2, CASTOR2, BDNF, MGMT, HLA-A, ZCCHC13,
IRF1, TRPS1, NFE2L3, MC4R, COP1, LMOD1, CDK6, FBXO8, PHC2, EYA4, PIAS1, HMGA2, KCNE4, CEP120, SMAD6, PSORS1C2, TNRC6B, ARID5B, FOXF2, SLC12A2, HMGB1, OR1J4, EBF1, TSBP1, PLAG1,
HAO1, E2F1, E2F7, MAGEE1, TBX18, TBX15, MEIS1, KCNJ16, OXCT1, RDH14, MEX3B, HORMAD2, ALKAL2, IL17RC, LINC02898, ATP1B2, CSHL1, SBF2, KDM4B, SRPK2, PARP8, MEST, HCG27, SLC6A4, GMDS,
CITED2, GOSR1, LRRC43, FAF1, PLEC, DNAJB4, BMP6, HS3ST3B1, ESR1, AFG1L, HLX, SYT14, RPS10-NUDT3, QKI, BCL2L2, CRYZ, ZBTB38, RTL9, HHIP, AK5, OR12D2, ANAPC10, MTOR, EYA1, PITX1,
APOLD1, CCND3, BCKDHB, TRIM27, GTF2IRD2, ATG7, EPB41L1, CD2BP2, ZSWIM4, ANKFN1, CPEB4, ATXN2L, BMP4, ZNF800, VWA7, LINC02860, CSNK1G2, SND1, DENND1A, NOTCH4, CYLD, ATAD5, DAP3, LCORL, ADAMTS9,
RNF135, TRIM13, BAZ2B, ERG, RAF1, CRPPA, CXXC5, ZEB2, SLC8A1, C10orf126, DDHD1, PARP10, CENPM, RPS6KA5, TET2, TASP1, SCMH1, GGACT, NOS3, GDF5, SMAD7, DUSP6, BRWD3, ID4, HLA-G,
TMEM18, TAOK2
